Organism: Schizosaccharomyces pombe
Source: PomBase single-locus phenotype annotations

Genes whose perturbation gives this phenotype (10):
- abc1 (ABC transmembrane transporter Abc1/Ybt1): abc1delta (deletion, cell growth assay) PMID:21340088
- abc2 (ATP-binding cassette glutathione S-conjugate transporter Abc2): abc2delta (deletion, cell growth assay) PMID:21340088
- abc3 (multi drug resistance-associated protein abc3): abc3delta (deletion, cell growth assay) PMID:21340088
- abc4 (vacuolar phytochelatin and glutathione S-conjugate ABC family transmembrane transporter Abc4): abc4delta (deletion, cell growth assay) PMID:21340088
- atm1 (ABC family Fe transporter Atm1): atm1delta (deletion, cell growth assay) PMID:21340088
- bfr1 (plasma membrane brefeldin A efflux transporter Bfr1): bfr1delta (deletion, cell growth assay) PMID:21340088
- hmt1 (vacuolar phytochelatin and glutathione S-conjugate ABC family transmembrane transporter Hmt1): hmt1delta (deletion, cell growth assay) PMID:21340088
- mam1 (M-factor transmembrane transporter Mam1): mam1delta (deletion, cell growth assay) PMID:21340088
- mdl1 (peptide-transporting ATPase): mdl1delta (deletion, cell growth assay) PMID:21340088
- pdr1 (ABC transmembrane transporter Pdr1): pdr1delta (deletion, cell growth assay) PMID:21340088

Phenotype: normal growth on FR901464
A phenotype in which vegetative cell population growth is normal (i.e. indistinguishable from wild type) in a medium containing FR901464.
Identifier: FYPO:0003852
Synonyms: normal cell population growth in presence of FR901464; normal cell population growth on FR901464; normal vegetative cell population growth on FR901464
Parent terms: is a normal vegetative cell population growth
